Organism: Homo sapiens
Source: miEAA, miRTarBase mature

microRNAs (35):
- hsa-miR-196a-5p
- hsa-miR-4295
- hsa-miR-6831-5p
- hsa-miR-5585-3p
- hsa-miR-340-5p
- hsa-miR-92a-3p
- hsa-miR-6790-5p
- hsa-miR-1238-5p
- hsa-miR-484
- hsa-miR-183-5p
- hsa-miR-454-3p
- hsa-miR-96-5p
- hsa-miR-301b-3p
- hsa-miR-5003-5p
- hsa-miR-196b-5p
- hsa-miR-3666
- hsa-miR-130a-3p
- hsa-miR-548c-3p
- hsa-miR-302d-5p
- hsa-miR-301a-3p
- hsa-miR-3927-3p
- hsa-miR-8485
- hsa-miR-19a-3p
- hsa-miR-19b-3p
- hsa-miR-4658
- hsa-miR-200c-3p
- hsa-miR-1271-5p
- hsa-miR-4758-5p
- hsa-miR-26a-5p
- hsa-miR-374b-5p
- hsa-miR-4457
- hsa-miR-302b-5p
- hsa-miR-6830-5p
- hsa-miR-130b-3p
- hsa-miR-1909-5p

microRNA set: HOXA5
